Relations of Homo sapiens LSM6 in curated interaction databases, through Pathway Commons

LSM6 interacts with AKAP7 (IntAct/BioGRID) [PMID 28514442, 33961781]; ALYREF (IntAct/BioGRID) [PMID 27173435]; APP (BioGRID) [PMID 21832049]; ARHGAP18 (BioGRID) [PMID 35271311]; ATF7IP (HPRD) [PMID 15231748]; CLNS1A (IntAct/BioGRID) [PMID 22365833, 25416956, 28514442, 32296183, 33961781, 35271311]; CLTA (BioGRID) [PMID 35271311]; CLTB (BioGRID) [PMID 35271311]; COIL (BioGRID) [PMID 33961781]; COPRS (IntAct/BioGRID) [PMID 28514442, 33961781]; CPSF6 (BioGRID) [PMID 35271311]; CWC27 (BioGRID) [PMID 26344197]; DCPS (BioGRID) [PMID 29478914]; DDX23 (BioGRID) [PMID 33961781]; DEPTOR (BioGRID) [PMID 35216969]; DHX16 (BioGRID) [PMID 22939629]; E2F4 (BioGRID) [PMID 35253629]; GEMIN2 (IntAct/BioGRID) [PMID 28514442, 33961781]; H4C1 (BioGRID) [PMID 30804502]; H4C11 (BioGRID) [PMID 30804502]; H4C12 (BioGRID) [PMID 30804502]; H4C13 (BioGRID) [PMID 30804502]; H4C14 (BioGRID) [PMID 30804502]; H4C15 (BioGRID) [PMID 30804502]; H4C16 (BioGRID) [PMID 30804502].
LSM6 interacts with H4C2 (BioGRID) [PMID 30804502]; H4C3 (BioGRID) [PMID 30804502]; H4C4 (BioGRID) [PMID 30804502]; H4C5 (BioGRID) [PMID 30804502]; H4C6 (BioGRID) [PMID 30804502]; H4C8 (BioGRID) [PMID 30804502]; H4C9 (BioGRID) [PMID 30804502]; HERC4 (BioGRID) [PMID 26344197]; IL36B (BioGRID) [PMID 33961781]; LARP7 (BioGRID) [PMID 26725010]; LSM1 (BIND/IntAct/DIP/BioGRID/HPRD) [PMID 11920408, 15231747, 19628699, 28514442, 29395067, 33961781]; LSM10 (IntAct/BioGRID) [PMID 28514442, 33961781]; LSM14A (BioGRID) [PMID 29510985]; LSM2 (IntAct/DIP/BioGRID/HPRD) [PMID 11920408, 19628699, 22365833, 22939629, 26344197, 28514442 and 4 more]; LSM3 (BIND/IntAct/DIP/BioGRID/HPRD) [PMID 11920408, 15231747, 19628699, 22939629, 25416956, 26344197 and 4 more]; LSM4 (IntAct/DIP/BioGRID/HPRD) [PMID 11920408, 19628699, 22939629, 26344197, 27247266, 28514442 and 3 more]; LSM5 (BIND/IntAct/DIP/BioGRID/HPRD) [PMID 11920408, 15231747, 19628699, 22365833, 22939629, 25416956 and 6 more]; LSM7 (BIND/IntAct/DIP/BioGRID/HPRD) [PMID 11920408, 15231747, 19628699, 22365833, 22939629, 26344197 and 3 more]; LSM8 (BIND/IntAct/DIP/BioGRID/HPRD) [PMID 11920408, 15231747, 19628699, 22939629, 27173435, 28514442 and 2 more]; MCRS1 (BIND/IntAct/BioGRID/HPRD) [PMID 15231747]; MEPCE (IntAct/BioGRID) [PMID 28514442, 29845934, 33961781]; MYC (BioGRID) [PMID 35013218]; MYCN (BioGRID) [PMID 35013218]; NAA38 (BioGRID) [PMID 26344197]; NAPG (BioGRID) [PMID 22939629].
LSM6 interacts with NUPR1 (BioGRID) [PMID 32780723]; PATL1 (IntAct/BioGRID) [PMID 28514442, 32296183, 33961781]; PKN2 (BioGRID) [PMID 26344197]; POLD2 (BIND/IntAct/BioGRID/HPRD) [PMID 15231747]; PPIH (IntAct/BioGRID) [PMID 27173435]; PPM1F (BioGRID) [PMID 35831314]; PPP2R5C (BioGRID) [PMID 26344197]; PRMT5 (IntAct/BioGRID) [PMID 28514442, 33961781]; PRP4K (BioGRID) [PMID 35271311]; PRPF3 (IntAct/BioGRID) [PMID 27173435, 28514442, 33961781]; PRPF31 (IntAct/BioGRID) [PMID 28514442, 33961781]; PRPF4 (IntAct/BioGRID) [PMID 19615732, 27173435, 28514442, 33961781]; PRPF6 (BioGRID) [PMID 33961781]; RBM39 (BioGRID) [PMID 28302793, 35271311]; RBM42 (BioGRID) [PMID 35271311]; RECQL4 (BioGRID) [PMID 29229926]; RIGI (BioGRID) [PMID 32513696]; RIOK1 (IntAct/BioGRID) [PMID 28514442, 33961781]; SART1 (BioGRID) [PMID 33961781]; SART3 (IntAct/BioGRID) [PMID 19615732, 27173435, 28514442, 33961781]; SDCBP (IntAct/BioGRID) [PMID 25416956, 32296183]; SF3A1 (BioGRID) [PMID 35271311]; SMN1 (BioGRID/HPRD) [PMID 10851237]; SMN2 (BioGRID/HPRD) [PMID 10851237]; SNRPA (BioGRID) [PMID 35271311].
LSM6 interacts with SNRPB (BioGRID) [PMID 33961781, 35271311]; SNRPC (BioGRID) [PMID 35271311]; SNRPD1 (IntAct/BioGRID) [PMID 28514442, 33961781]; SNRPD2 (BIND/IntAct/BioGRID/HPRD) [PMID 15231747, 22365833, 28514442, 33961781, 35271311]; SNRPD3 (BioGRID) [PMID 26344197]; SNRPE (IntAct/BioGRID) [PMID 28514442, 33961781]; SNRPF (IntAct/BioGRID) [PMID 22365833, 33961781, 35271311]; SNRPG (BioGRID) [PMID 33961781]; SNRPN (IntAct/BioGRID) [PMID 28514442]; SNU13 (BioGRID) [PMID 33961781]; SOX2 (IntAct/BioGRID) [PMID 23667531]; SSRP1 (BioGRID) [PMID 35271311]; TARDBP (BioGRID) [PMID 24825905]; TMCO6 (BioGRID) [PMID 33961781]; TOP1 (BioGRID) [PMID 35271311]; TUT1 (IntAct/BioGRID) [PMID 28514442, 33961781]; USP15 (IntAct/BioGRID) [PMID 19615732, 28276505]; USP4 (IntAct/BioGRID) [PMID 19615732]; WBP4 (IntAct/BioGRID) [PMID 28514442, 33961781]; WDR77 (IntAct/BioGRID) [PMID 28514442, 33961781]; ZC3H18 (BioGRID) [PMID 29298432]; ZGPAT (BioGRID) [PMID 28878014]; ZMAT2 (BioGRID) [PMID 26344197]; ZNF511 (IntAct/BioGRID) [PMID 28514442, 33961781]; ZRANB1 (BioGRID) [PMID 35944360].
LSM6 is in a complex with ACIN1 (CORUM) [PMID 12226669]; ALYREF (CORUM) [PMID 12226669]; AQR (CORUM) [PMID 12226669]; BCAS2 (CORUM) [PMID 12226669]; BUD13 (CORUM) [PMID 12226669]; BUD31 (CORUM) [PMID 12226669]; CACTIN (CORUM) [PMID 12226669]; CD2BP2 (CORUM) [PMID 12226669]; CDC40 (CORUM) [PMID 12226669]; CDC5L (CORUM) [PMID 12226669]; CDK12 (CORUM) [PMID 12226669]; CFAP20 (CORUM) [PMID 12226669]; CIRBP (CORUM) [PMID 12226669]; CPSF6 (CORUM) [PMID 12226669]; CRNKL1 (CORUM) [PMID 12226669]; CTNNBL1 (CORUM) [PMID 12226669]; CWC15 (CORUM) [PMID 12226669]; CWC22 (CORUM) [PMID 12226669]; DDX17 (CORUM) [PMID 12226669]; DDX23 (IntAct/CORUM) [PMID 12226669, 14681455, 26912367, 30765414, 30975767]; DDX39B (CORUM) [PMID 12226669]; DDX3X (CORUM) [PMID 12226669]; DDX41 (CORUM) [PMID 12226669]; DDX46 (CORUM) [PMID 12226669]; DDX5 (CORUM) [PMID 12226669].
LSM6 is in a complex with DHX15 (CORUM) [PMID 12226669]; DHX16 (CORUM) [PMID 12226669]; DHX38 (CORUM) [PMID 12226669]; DHX8 (CORUM) [PMID 12226669]; DHX9 (CORUM) [PMID 12226669]; DNAJC8 (CORUM) [PMID 12226669]; EFTUD2 (IntAct/CORUM) [PMID 12226669, 14681455, 26912367, 30765414, 30975767]; EIF4A3 (CORUM) [PMID 12226669]; ESS2 (CORUM) [PMID 12226669]; HTATSF1 (CORUM) [PMID 12226669]; IGF2BP3 (CORUM) [PMID 12226669]; IK (CORUM) [PMID 12226669]; ISY1 (CORUM) [PMID 12226669]; LSM1 (CORUM) [PMID 15711010]; LSM2 (IntAct/CORUM) [PMID 10523320, 12226669, 14681455, 15711010, 26912367, 30765414 and 1 more]; LSM3 (IntAct/CORUM) [PMID 10523320, 12226669, 14681455, 15711010, 26912367, 30765414 and 1 more]; LSM4 (IntAct/CORUM) [PMID 10523320, 12226669, 14681455, 15711010, 26912367, 30765414 and 1 more]; LSM5 (IntAct/CORUM) [PMID 10523320, 14681455, 15711010, 26912367, 30765414, 30975767]; LSM7 (IntAct/CORUM) [PMID 10523320, 12226669, 14681455, 15711010, 26912367, 30765414 and 1 more]; LSM8 (IntAct/CORUM) [PMID 10523320, 14681455, 26912367, 30765414, 30975767]; LUC7L3 (CORUM) [PMID 12226669]; MAGOH (CORUM) [PMID 12226669]; MFAP1 (CORUM) [PMID 12226669]; MOV10 (CORUM) [PMID 12226669]; MTREX (CORUM) [PMID 12226669].
LSM6 is in a complex with NCBP1 (CORUM) [PMID 12226669]; NCBP2 (CORUM) [PMID 12226669]; NUDT21 (CORUM) [PMID 12226669]; PABPC1 (CORUM) [PMID 12226669]; PAXBP1 (CORUM) [PMID 12226669]; PLRG1 (CORUM) [PMID 12226669]; PPIE (CORUM) [PMID 12226669]; PPIH (CORUM) [PMID 12226669]; PPIL1 (CORUM) [PMID 12226669]; PPIL2 (CORUM) [PMID 12226669]; PPIL3 (CORUM) [PMID 12226669]; PPM1G (CORUM) [PMID 12226669]; PPWD1 (CORUM) [PMID 12226669]; PRP4K (CORUM) [PMID 12226669]; PRPF18 (CORUM) [PMID 12226669]; PRPF19 (CORUM) [PMID 12226669]; PRPF3 (CORUM) [PMID 12226669]; PRPF31 (IntAct/CORUM) [PMID 12226669, 14681455, 26912367, 30765414, 30975767]; PRPF4 (IntAct/CORUM) [PMID 12226669, 14681455, 26912367, 30765414, 30975767]; PRPF40A (CORUM) [PMID 12226669]; PRPF6 (IntAct/CORUM) [PMID 12226669, 14681455, 26912367, 30765414, 30975767]; PRPF8 (IntAct/CORUM) [PMID 12226669, 14681455, 26912367, 30765414, 30975767]; PUF60 (CORUM) [PMID 12226669]; RBM15 (CORUM) [PMID 12226669]; RBM17 (CORUM) [PMID 12226669].
LSM6 is in a complex with RBM22 (CORUM) [PMID 12226669]; RBM25 (CORUM) [PMID 12226669]; RBM39 (CORUM) [PMID 12226669]; RBM42 (IntAct) [PMID 14681455, 26912367, 30765414, 30975767]; RBM8A (CORUM) [PMID 12226669]; RNPS1 (CORUM) [PMID 12226669]; SART1 (IntAct/CORUM) [PMID 12226669, 14681455, 26912367, 30765414, 30975767]; SF1 (CORUM) [PMID 12226669]; SF3A1 (CORUM) [PMID 12226669]; SF3A2 (CORUM) [PMID 12226669]; SF3A3 (CORUM) [PMID 12226669]; SF3B1 (CORUM) [PMID 12226669]; SF3B2 (CORUM) [PMID 12226669]; SF3B3 (CORUM) [PMID 12226669]; SF3B4 (CORUM) [PMID 12226669]; SF3B6 (CORUM) [PMID 12226669]; SLU7 (CORUM) [PMID 12226669]; SMNDC1 (CORUM) [PMID 12226669]; SMU1 (CORUM) [PMID 12226669]; SNRNP200 (IntAct/CORUM) [PMID 12226669, 14681455, 26912367, 30765414, 30975767]; SNRNP27 (IntAct/CORUM) [PMID 12226669, 14681455, 26912367, 30765414, 30975767]; SNRNP40 (IntAct/CORUM) [PMID 12226669, 14681455, 26912367, 30765414, 30975767]; SNRNP70 (CORUM) [PMID 12226669]; SNRPA (IntAct/CORUM) [PMID 12226669, 14681455, 26912367, 30765414, 30975767]; SNRPA1 (CORUM) [PMID 12226669].
LSM6 is in a complex with SNRPB (IntAct/CORUM) [PMID 12226669, 14681455, 26912367, 30765414, 30975767]; SNRPB2 (CORUM) [PMID 12226669]; SNRPC (CORUM) [PMID 12226669]; SNRPD1 (IntAct/CORUM) [PMID 12226669, 14681455, 26912367, 30765414, 30975767]; SNRPD2 (IntAct/CORUM) [PMID 12226669, 14681455, 26912367, 30765414, 30975767]; SNRPD3 (IntAct/CORUM) [PMID 12226669, 14681455, 26912367, 30765414, 30975767]; SNRPE (IntAct/CORUM) [PMID 12226669, 14681455, 26912367, 30765414, 30975767]; SNRPF (IntAct/CORUM) [PMID 12226669, 14681455, 26912367, 30765414, 30975767]; SNRPG (IntAct/CORUM) [PMID 12226669, 14681455, 26912367, 30765414, 30975767]; SNU13 (IntAct/CORUM) [PMID 12226669, 14681455, 26912367, 30765414, 30975767]; SNW1 (CORUM) [PMID 12226669]; SPEN (CORUM) [PMID 12226669]; SRRM1 (CORUM) [PMID 12226669]; SRRM2 (CORUM) [PMID 12226669]; SRRT (CORUM) [PMID 12226669]; SRSF1 (CORUM) [PMID 12226669]; SRSF11 (CORUM) [PMID 12226669]; SRSF2 (CORUM) [PMID 12226669]; SRSF3 (CORUM) [PMID 12226669]; SRSF4 (CORUM) [PMID 12226669]; SRSF5 (CORUM) [PMID 12226669]; SRSF6 (CORUM) [PMID 12226669]; SRSF7 (CORUM) [PMID 12226669]; SRSF9 (CORUM) [PMID 12226669]; SYF2 (CORUM) [PMID 12226669].
LSM6 is in a complex with TCERG1 (CORUM) [PMID 12226669]; TFIP11 (CORUM) [PMID 12226669]; THOC1 (CORUM) [PMID 12226669]; THOC2 (CORUM) [PMID 12226669]; THOC3 (CORUM) [PMID 12226669]; THOC5 (CORUM) [PMID 12226669]; THOC6 (CORUM) [PMID 12226669]; THOC7 (CORUM) [PMID 12226669]; TRA2B (CORUM) [PMID 12226669]; TRIR (CORUM) [PMID 12226669]; TXNL4A (IntAct/CORUM) [PMID 12226669, 14681455, 26912367, 30765414, 30975767]; U2AF1 (CORUM) [PMID 12226669]; U2AF2 (CORUM) [PMID 12226669]; U2SURP (CORUM) [PMID 12226669]; USP39 (IntAct/CORUM) [PMID 12226669, 14681455, 26912367, 30765414, 30975767]; VIRMA (CORUM) [PMID 12226669]; WBP11 (CORUM) [PMID 12226669]; WTAP (CORUM) [PMID 12226669]; XAB2 (CORUM) [PMID 12226669]; ZNF207 (CORUM) [PMID 12226669].